Gene list: H3K27me3 small intestine mm9
Species: Mus musculus
Database: Enrichr library ENCODE Histone Modifications 2015
Set type: genes marked by a histone modification in a cell type, from ChIP-seq
Resource: http://genome.ucsc.edu/ENCODE/downloads.html

Genes (2000):
1500012K07Rik, 1600029O15Rik, 1700012B09Rik, 1700051A21Rik, 1700092C10Rik, 1700125G02Rik, 2210408F21Rik, 2310069G16Rik, 2410004I01Rik, 2610016A17Rik, 2610307P16Rik, 2700069I18Rik, 2810032G03Rik, 2810405F15Rik, 2810459M11Rik, 2900041M22Rik, 3110039M20Rik, 4833428L15Rik, 4930417O22Rik, 4930426D05Rik, 4930426L09Rik, 4930444P10Rik, 4930447C04Rik, 4930488L21Rik, 4930556M19Rik,
4931419H13Rik, 4933406I18Rik, Grp, 6330409D20Rik, 6530402F18Rik, 6530411M01Rik, 9130024F11Rik, 9430021M05Rik, 9530036O11Rik, 9530059O14Rik, A330009N23Rik, A4galt, A730056A06Rik, A930011G23Rik, Aard, Loricrin, Aatk, Abat, Abca4, Abcc9, Abcg1, Abhd15, Abi2, Ablim3, Abtb3,
Acan, Ache, Acp7, Acsl6, Actl6b, Actn1, Actn2, Acvrl1, Adam11, Adam12, Adam19, Adam22, Adam23, Adamts14, Adamts16, Adamts18, Adamts2, Adamts20, Adamts3, Adamts6, Adamts7, Adamts8, Adcy2, Adcy5, Adcy7,
Adcy8, Adcyap1r1, Add2, Adgb, Adgrb1, Adgrl1, Adgrl3, Adgrv1, Adm2, Adora1, Adra1a, Adra1b, Adra1d, Adra2a, Adra2b, Adss1, AF529169, Afap1, Afap1l2, Agap2, Agtr1a, AI115009, AI118078, AI197445, AI314831,
AI606473, AI836003, Aifm3, Ajap1, Ajm1, Ak4, Ak5, Akain1, Akap12, Akap5, Alb, Aldh1a2, Aldh1a3, Aldh1l2, Alk, Alkal1, Alox12, Alox12b, Alox15, Mak, Alpl, Alx1, Alx4, Amer2, Amigo2,
Amotl1, Amph, Ank1, Ankrd17, Ankrd33b, Ankrd34a, Ankrd34b, Ankrd6, Ankrd60, Anks1b, Anks6, Ano1, Apba1, Hap1, Apol7d, Aqp3, Aqp5, Arap3, Arg2, Arhgap29, Arhgdig, Arhgef17, Arhgef25, Arhgef40, Arhgef7,
Arid3c, Ark2c, Arl4c, Arl5c, Armc2, Arnt2, Arsi, Arvcf, Arx, Asb8, Ascl2, Asic1, Bnc1, Asic4, Astn2, Asxl3, Atoh1, Atoh7, Atoh8, Atp11a, Atp12a, Atp13a4, Atp1a3, Atp1b2, Atp2b2,
Atp8b2, Avp, Avpr1a, Avpr1b, Axl, Aym1, B130024G19Rik, B230323A14Rik, B3galnt1, B3gat2, B430212C06Rik, B430319G15Rik, B4galt2, B630019K06Rik, Baiap2l1, Baiap3, Barhl1, Basp1, Batf3, BC005764, BC061194, BC068157, BC089491, BC096441, Bcan,
Bcat1, Bcl11b, Bcl6b, Bdkrb2, Bend5, Bend6, Bhlhe22, Bhlhe23, Bhlhe41, Bhmt2, Bicc1, Bik, Bmerb1, Bmp3, Bmp6, Bmp8b, Bmper, Bnc2, Boll, Brsk1, Brsk2, Bsn, Bsx, C130026L21Rik, C1ql1,
C1ql2, C1ql3, C1qtnf4, C2cd4c, Ca10, Ca11, Ca3, Ca7, Cacna1a, Cacna1b, Cacna1e, Cacna1h, Cacna1i, Cacna2d1, Cacna2d3, Cacnb1, Cacnb2, Cacnb3, Cacng4, Cadm1, Cadm2, Cadm3, Cadm4, Cahm, Calb2,
Calcb, Camk2b, Camk2n2, Camk4, Camkk2, Camkv, Camsap2, Cap2, Carmil3, Cartpt, Caskin1, Catsperz, Cav1, Cavin1, Cbarp, Cbs, Ccdc102a, Ccdc106, Ccdc112, Ccdc13, Ccdc177, Ccdc3, Ccdc8, Ccdc92b, Ccer2,
Cckbr, Ccn2, Cd109, Cd14, Cd248, Cd34, Cd70, Cdc42ep1, Cdh11, Cdh13, Cdh2, Cdh3, Cdh6, Cdhr1, Cdk14, Cdkn2a, Cecr2, Celf3, Celf6, Celsr2, Celsr3, Cemip, Cep85l, Cercam, Cerkl,
Cerox1, Cers1, Cfap206, Cfap43, Cfap58, Cfap74, Cfc1, Cgnl1, Ch25h, Chat, Chd5, Chga, Chn1, Chrd, Chrdl2, Chrm4, Chrna3, Chrna4, Chrnb2, Chrnb4, Chst10, Chst11, Chst2, Chst3, Chst5,
Chsy3, Cidea, Cimap1b, Cimip2c, Clec2l, Clgn, Clip3, Clmp, Clstn2, Cmtm3, Cmtm8, Cnih3, Cnksr2, Cnn1, Cnnm1, Cntn2, Cobl, Cobll1, Col11a2, Col12a1, Col13a1, Col15a1, Col19a1, Col1a2, Col23a1,
Col24a1, Col25a1, Col26a1, Col2a1, Col5a1, Col8a2, Col9a2, Colec12, Colgalt2, Copz2, Corin, Coro1a, Coro2b, Cox4i2, Cpe, Cplx1, Cplx3, Cpne2, Cpne5, Cpne7, Cpne9, Cpxm1, Cpxm2, Cpz, Crabp1,
Crabp2, Creb3l1, Creb5, Creg2, Crh, Crhbp, Crhr1, Crlf1, Crmp1, Crtac1, Cryba2, Crygc, Csmd3, Cst9, Cthrc1, Ctnnd2, Cttnbp2, Cux2, Cwh43, Cxcl12, Cxcl14, Cxcr4, Cxxc4, Cxxc5, Cybrd1,
Cyp1b1, Cyp26a1, Cyp2j13, Cyp2s1, Cyp4f39, Cys1, Cyyr1, D030025P21Rik, D230030E09Rik, D430041D05Rik, D630003M21Rik, D930007P13Rik, D930020B18Rik, D930032P07Rik, Daam2, Dab1, Dact1, Dapk1, Dbndd1, Dbx1, Dbx2, Dcdc2a, Dchs1, Ddx25, Ddx4,
Ddx43, Cr2, Dennd2a, Dennd5a, Des, Deup1, Dgkg, Dgki, Dipk1c, Diras1, Disc1, Disp3, Dkk1, Dkk3, Dkkl1, Dlgap2, Dlgap3, Dlgap4, Dlk1, Dll3, Dlx1, Dlx1as, Dlx3, Dlx4, Dlx5,
Dlx6, Dlx6os1, Dlx6os2, Dmc1, Dmgdh, Dmrt1, Dmrt2, Dmrta1, Dmrta2, Dmrtc2, Dmwd, Dmxl2, Dnaaf6, Dnaja4, Dnajc6, Dner, Dnph1, Dock3, Dok7, Dpf1, Dpysl4, Dpysl5, Draxin, Drc5, Drd4,
Drgx, Dscam, Dscaml1, Dse, Dsp, Dtx1, Duoxa1, Dusp14, Dusp15, Dusp2, Dusp26, Dysf, Dzip1, Dzip1l, E030013I19Rik, E030044B06Rik, E330013P04Rik, E530011L22Rik, Ebf1, Ebf4, Ecel1, Eef1a2, Efcab6, Efhd1, Efna2,
Efnb3, Efs, Egflam, Egr4, Ehd3, Eid2, Elapor2, Elavl3, Elavl4, Elfn1, Elfn2, Eln, Elovl2, Elovl3, Elovl4, Emb, Emid1, Emilin3, Eml5, Emp2, Emx1, En1, En2, Eno2, Enox1,
Entpd3, Eomes, Hlf, Nbl1, Epb41l1, Epb41l4a, Epha10, Epha5, Epha8, Ephb1, Ephb6, Ephx3, Ephx4, Epn3, Epor, Eras, Erbb4, Erc2, Erich6, Esm1, Espn, Esr2, Esrrb, Esx1, Etv4, Eva1c,
Evl, Evx2, Extl1, Eya2, F2r, Fa2h, Fads3, Fam110c, Fam110d, Fam124a, Fam131a, Fam131b, Fam149a, Fam163a, Fam167a, Fam171b, Fam181a, Fam184a, Fam184b, Fam20c, Fam246a, Fam3c, Fam43b, Fam81a, Fam89a,
Faxc, Fbll1, Fbln2, Fbln5, Fbln7, Fbn2, Fbxl16, Fbxl2, Fbxo16, Fbxo17, Fbxo2, Fbxo32, Fbxo39, Fbxo41, Fendrr, Fermt2, Fezf1, Fezf2, Fgf10, Fgf11, Fgf16, Fgf17, Fgf2, Fgf20, Fgf21,
Fgf3, Fgf4, Fgf5, Fgfr3, Fibin, Fign, Fignl2, Filip1, Fjx1, Fkbp10, Fli1, Flnc, Flrt2, Flt1, Flt3, Flvcr2, Fmnl1, Fmnl2, Fn1, Fndc3c1, Fndc4, Fndc5, Foxa2, Foxa3, Foxb1,
Foxd1, Foxd2, Foxd2os, Foxd3, Foxd4, Foxe1, Foxe3, Foxf1, Foxf2, Foxg1, Foxi3, Foxl1, Foxl3, Foxo6, Foxred2, Frem2, Frmd4b, Frmpd1, Frrs1l, Frzb, Fsd1, Fst, Fstl1, Fstl4, Fut1,
Fut2, Fxyd6, Fzd10, Fzd10os, Fzd2, Fzd3, Gabbr1, Gabbr2, Gabrg3, Gad1, Gad1os, Gad2, Azin2, Gal, Gal3st4, Galnt14, Galnt17, Galnt9, Gas1, Gas2l2, Gata2, Gata3, Gata3os, Gata3un, Gata4,
Gcgr, Gdap1l1, Rgs16, Gdf1, Gdf10, Gdf6, Gdf7, Gdnf, Gfi1b, Gfpt2, Gfra1, Gfra2, Gfra3, Gfy, Ggta1, Ghsr, Gipc3, Gja4, Gjb2, Gjb6, Gjc1, Gjd2, Gkap1, Gli1, Gli2,
Glis2, Glis3, Glp1r, Glrb, Glt1d1, Gm10421, Gm11837, Gm12830, Gm14169, Gm14204, Gm14858, Gm16551, Gm16596, Gm16793, Gm17762, Gm20554, Gm2061, Gm266, Gm4349, Gm5089, Gm5124, Gm53, Gm5468, Gm5478, Gm5577,
Gm5878, Gm6981, Gm9899, Gmeb2, Gmpr, Gna14, Gnai1, Gnal, Gnasas1, Gnaz, Gnb4, Gng13, Gng2, Gng4, Golm2, Gpc2, Gpm6b, Gpr12, Gpr135, Gpr153, Gpr156, Gpr162, Gpr176, Gpr27, Gpr3,
Gpr37, Gpr4, Gpr45, Gpr6, Gpr62, Gpr68, Gpr83, Gprc5b, Gprc5c, Gpx7, Gpx8, Grb10, Greb1, Greb1l, Grhl3, Grid1, Grin1, Grin2c, Grin3a, Grin3b, Grip2, Grm2, Grm6, Grm8, Grtp1,
Gsg1l, Gsx1, Gsx2, Ngb, Gucy1a2, Gucy2e, Gxylt2, H1f10, H2-M5, H2-Q10, H2-T5, Hand1, Hand2, Hapln3, Hapstr2, Has2, Hck, Hcn2, Hcn3, Hcn4, Hcrtr1, Hdgfl3, Hecw1, Hecw2, Helt,
Hes2, Hesx1, Hey1, Hey2, Heyl, Hhex, Hhip, Hhipl1, Hic1, Hid1, Higd1c, Hip1, Hmcn1, Hmx1, Hmx2, Hmx3, Hoatz, Hotair, Hoxa1, Hoxa13, Hoxa2, Hoxa3, Hoxa4, Hoxa5, Hoxa6,
Hoxa9, Hoxaas3, Hoxb13, Hoxb4, Hoxb5, Hoxb6, Hoxb7, Hoxb8, Hoxc10, Hoxc11, Hoxc4, Hoxc5, Hoxc6, Hoxc9, Hoxd11, Hoxd12, Hoxd13, Hoxd3os1, Hpcal4, Hpse2, Hrh3, Hrk, Hs3st2, Hs3st3a1, Hs3st3b1,
Hs3st4, Hs3st6, Hs6st2, Hs6st3, Hspa12a, Hspb1, Htr1d, Htr2a, Htr5a, Htr5b, Htr6, Htr7, Htra1, Htra3, Hunk, Hydin, Ica1l, Id4, Ifitm7, Ifnlr1, Igdcc3, Igf2bp1, Igf2bp3, Igf2os, Igfbp2,
Igfbp3, Igfbp4, Igfbp5, Igfbp7, Igfbpl1, Iglon5, Igsf11, Igsf21, Ikzf1, Ikzf3, Il10ra, Il11, Il20ra, Il27ra, Il6ra, Ildr1, Ildr2, Inhbb, Inka2, Insm2, Insyn1, Irak3, Irf5, Irx2, Irx3,
Irx4, Irx6, Isl1, Itga11, Itga7, Itga9, Itgb3, Itgb8, Jakmip3, Jam2, Jam3, Jazf1, Jcad, Jhy, Jph1, Jph3, Kank4, Kbtbd11, Kbtbd12, Kcna1, Kcna2, Kcna3, Kcna7, Kcnc1, Kcnc2,
Kcnc3, Kcnc4, Kcnd3, Kcnd3os, Kcnh1, Kcnh2, Kcnh3, Kcnh4, Kcnh5, Kcnh8, Elk3, Kcnip2, Kcnj10, Kcnj11, Kcnj12, Kcnj3, Kcnj4, Kcnj5, Kcnj6, Kcnj8, Kcnk10, Kcnk12, Kcnk15, Kcnk3, Kcnk4, Kcnma1,
Kcnmb4, Kcnn1, Kcnn2, Kcnn3, Kcnq2, Kcnq3, Kcnq4, Kcnq5, Kcns1, Kcnt1, Kcp, Kctd1, Kctd15, Kctd16, Kctd19, Kctd8, Kdelr1, Kdelr3, Kdf1, Kdr, Kif1a, Kif5c, Kif7, Kirrel1, Kit,
Kl, Klf15, Klhl14, Klhl29, Mafa, Klrg2, Kremen2, Krt1, Krt83, Krtap17-1, Krtap9-22, Ksr2, L1td1, Lama5, Lamb1, Lamc3, Lamp5, Large1, Larp6, Layn, Lbhd2, Lbx1, Lbx2, Ldlrad4, Lemd1,
Lfng, Lgi1, Lgi2, Lgi3, Lgr5, Lgr6, LHFP, Lhfpl2, Lhfpl4, Lhx1, Lhx1os, Lhx3, Lhx4, Lhx5, Lhx6, Lhx8, Lhx9, Lims2, Lin7a, Lingo3, Lipg, Tbx1, Lix1l, Lkaaear1, Lmo7,
Lmtk3, Lmx1a, Loxl2, Lpar3, Lpl, Lrfn1, Lrfn2, Lrfn5, Lrp2, Lrrc15, Lrrc3, Lrrc34, Lrrc36, Lrrc4, Lrrc43, Lrrc63, Lrrc7, Lrrc73, Lrrc75b, Lrrc8e, Lrrc9, Lrrfip1, Lrrn1, Lrrn2, Lrrtm1,
Lrtm2, Ltbp1, Ltbp2, Ltbp3, Ltbp4, Lurap1, Lvrn, Ly6g6e, Ly6h, Lypd3, Lypd4, Lypd6, Lypd6b, Macroh2a2, Mal, Mamld1, Maneal, Map1b, Map2, Map6d1, Map7d3, Map9, Mapk11, Mapk12, Mapk4,
Mapk8ip1, Mapk8ip2, Ebf3, Marchf10, Marchf11, Marcksl1, Mark1, Mast1, Mast4, Matk, Mboat2, Mcam, Mcc, Mchr1, Mcidas, Mctp1, Mdfi, Mdga1, Mdga2, Mecom, Med12l, Megf10, Megf6, Mei1, Meiob,
Meioc, Meis1, Meis2, Meox1, Meox2, Mesp1, Mex3a, Mfap2, Mfhas1, Mfsd2b, Mgat4f, Mgll, Miat, Mical3, Mid1, Mir100hg, Mir124a-1, Mir129-2, Mir135b, Mir137, Mir152, Mir1895, Mir1897, Mir1900, Mir1903,
Mir1907, MIR193, Mir196a-1, Mir196a-2, Mir196b, Mir1983, Mir1a-1hg, Mir3078, Mir3081, Mir3093, Mir322, Mir34b, Mir375, Mir483, Mir503, Mir503hg, Mir615, Mir688, Mir9-2, Mir9-2hg, Mir9-3, Mir92b, Mira, Mixl1, Mkx,
Mlf1, Mllt10, Mlxipl, Mmd2, Mmp11, Mmp24, Mmp25, Mmp9, Mn1, Mns1, Mnx1, Mospd4, Pfn2, Mpped1, Mpped2, Mroh5, Msi1, Msrb3, Msx1, Msx1os, Msx3, Mtcl1, Mtcl2, Mtcl3, Mtmr7,
Myb, Mycl, Myo5c, N28178, Nacad, Nalf1, Nav1, Nav2, Ncam2, Ncan, Nckap1, Nckap5, Ncmap, Ncs1, Nebl, Necab2, Nefh, Nefl, Nefm, Nell1, Nell2, Nes, Neurl1a, Neurod1, Neurod2,
Neurog2, Nfasc, Nfe2l3, Ngfr, Nherf2, Nhlh2, Nhsl2, Nicol1, Nipal4, Nkain1, Nkain2, Nkain3, Nkain4, Nkd1, Nkd2, Nkx1-2, Nkx2-1, Nkx2-2, Nkx2-2os, Nkx2-3, Nkx2-4, Nkx2-5, Nkx2-6, Nkx2-9, Nkx3-1,
Nkx3-2, Nkx6-2, Nmnat2, Nodal, Nol3, Nol4l, Notch3, Notum, Nova1, Npas1, Npas3, Nphs1os, Nphs2, Npl, Npnt, Nppc, Nptx1, Nptx2, Nptxr, Npw, Npy, Npy5r, Nr2f1, Nr2f1os, Nr4a1,
Nr4a3, Nrcam, Nrg2, Nrg3, Nrgn, Nrip3, Nrp1, Nrp2, Nrsn2, Nrxn2, Nsg1, Nsg2, Nsun7, Nt5c1a, Nt5c2, Nt5e, Ntn1, Ntn3, Ntn4, Ntng1, Ntrk1, Ntrk2, Ntrk3, Ntsr1, Nuak1,
Nup62cl, Nwd2, Nxpe3, Nxph1, Nynrin, Obscn, Obsl1, Olfm1, Olfml2b, Olig2, Onecut1, Onecut3, Oprd1, Optc, Or1f12, Or2b11, Osmr, Osr1, Osr2, Otop1, Otop3, Otp, Otx2os1, Oxct2a, Oxct2b,
Oxt, Oxtr, P2rx5, P4ha2, P4ha3, Pacsin1, Pacsin3, Pald1, Palm3, Pantr1, Panx2, Papolb, Paqr9, Parp8, Parvb, Pax1, Pax1dt, Pax6os1, Pax7, Pax9, Pcdh7, Pcdh8, Pcdhac2, Pced1b, Pcnx2,
Pcolce2, Pcp4l1, Pcsk1n, Pcsk2os1, Pcsk6, Pde10a, Pde3b, Pde4dip, Pdgfra, Pdgfrb, Pdlim3, Pdlim4, Pdx1, Pdzrn3, Pear1, Peg10, Peli3, Penk, Pfkfb3, Pgbd5, Pgm5, Pgpep1l, Phactr3, Pheta2, Phf19,
Phlda3, Phldb2, Phox2a, Phox2b, Phyhip, Phyhipl, Piezo2, Pigz, Pik3r5, Pip4k2a, Pitpnm3, Pitx1, Pitx2, Pitx3, Pkdcc, Pkia, Pkib, Pkp1, Pla2r1, Plag1, Plcd1, Plcl1, Pld5, Plekhh2, Plekho1,
Plk5, Plpp4, Plppr1, Pltp, Plut, Plxdc1, Plxna4, Plxnb1, Pnma8b, Podxl, Rbp4, Pom121l2, Pomc, Popdc1, Popdc3, Pou2f2, Pou2f3, Pou3f1, Pou3f2, Pou4f1, Pou4f2, Pou4f3, Ppfia2, Ppic, Ppl,
Ppm1n, Ppp1r14c, Ppp1r1a, Ppp1r1b, Ppp1r36, Ppp1r3c, Ppp1r42, Prdm13, Prdm14, Prdm16, Prdm5, Prdm6, Prelid3a, Prima1, Prkcb, Prkch, Prkd1, Pkd2, Prkd3, Prkg1, Prmt8, Prob1, Procr, Prok2, Prokr2,
Prom2, Prox1, Prph, Prr18, Prrt3, Prrt4, Prrx1, Prrx2, Prss12, Prss50, Prss56, Prtg, Psd, Psd2, Ptch2, Ptf1a, Ptger3, Ptges, Ptgis, Ptgs1, Pth1r, Pth2r, Ptpn14, Ptprb, Ptprd,
Ptprn, Ptpro, Ptprt, Ptpru, Purg, Pvalb, Pmp22, Tns1, Pygo1, Pyy, Qki, Qrfpr, Qrfprl, Qser1, Rab15, Rab39a, Rab3b, Rab6b, Rad51ap2, Radil, Raet1a, Rai14, Ralyl, Ramp1, Ramp2,
Rap1gap, Rap1gap2, Rapgef3, Rapgef4, Rarb, Rarg, Rarres1, Rasa2, Rasal1, Rasd2, Rasgef1c, Rasgrf1, Rasgrp1, Rasgrp4, Rasip1, Rasl10a, Rasl10b, Rassf10, Rassf5, Raver2, Rbfox3, Rbm46, Rbm46os, Rbms1, Rbmxl2,
Rbpms2, Rcan2, Rcn3, Rcsd1, Reln, Rem1, Rftn2, Rfx4, Rfx6, Rfx8, Rgl1, Rgl3, Rgma, Rgs10, Rgs17, Rgs22, Rgs4, Rgs6, Rgs7, Rgs8, Rhcg, Rhpn1, Ribc2, Ric3, Rimkla,
Rimklb, Rims2, Rims4, Cck, Ripor2, Ripply2, Ripply3, Rln1, Rnf144b, Rnf150, Rnf182, Rnf220, Rnf39, Robo3, Ror1, Rora, Rpp25, Rps6kl1, Rrad, Rspo1, Rspo3, Rspo4, Rsrc1, Rtbdn, Rtkn2, Rtl4,
Rtl5, Rtn1, Rtn4r, Rtn4rl2, Runx1t1, Runx2, Rxfp3, Rxrg, Ryr2, S1pr1, S1pr3, S1pr5, Sacs, Sall4, Samd14, Samd4, Samd5, Satb1, Satb2, Sbspon, Scara3, Scarb1, Scd1, Scgn, Scmh1,
Scn1b, Scn3b, Scnn1b, Scnn1g, Scrn1, Scrt2, Sctr, Scube1, Scube2, Scube3, Sdk2, Tdh, Sel1l3, Selenon, Sema4f, Sema5b, Septin3, Serp2, Serpine2, Sertad4, Sertad4b, Setbp1, Sez6, Sez6l2, Sfmbt2,
Sfrp2, Sfrp5, Sfta3, Sgcb, Sgce, Sgip1, Sgk1, Sgsm1, Sh2b2, Sh3pxd2a, Sh3pxd2b, Sh3rf3, Shank3, Shc2, Shc3, Shc4, Shcbp1l, Shd, She, Shh, Shisa3, Shisa4, Shisa6, Shisa7, Shisa9,
Shisal2a, Shox2, Shroom3, Siah3, Sim2, Sirpa, Six1, Six3, Six3os1, Six4, Six6, Skida1, Skor2, Slain1, Slc12a4, Slc12a5, Slc13a3, Slc13a5, Slc16a12, Slc16a9, Slc17a7, Slc18a2, Slc18a3, Slc1a2, Slc1a6,
Slc22a16, Slc22a17, Slc22a3, Slc24a1, Slc24a4, Slc25a21, Slc25a4, Slc25a48, Slc26a4, Slc26a5, Slc29a4, Slc30a2, Slc34a2, Slc35f1, Slc35f3, Slc35f4, Slc38a11, Slc43a1, Slc44a5, Slc45a1, Slc45a3, Slc47a1, Slc47a2, Slc4a10, Slc4a11,
Slc4a4, Slc5a5, Slc5a7, Slc6a1, Slc6a11, Slc6a15, Slc6a17, Slc6a4, Slc6a5, Slc6a7, Slc7a10, Slc7a2, Slc7a3, Slc8a2, Slc8a3, Slc9b2, Slfn5, Slit1, Slit3, Slitrk3, Slitrk5, Smad9, Smarcd3, Smc1b, Smim43, Smim48,
Smoc1, Smo, Smtnl2, Snai2, Snap25, Sncaip, Sncb, Snhg11, Sntb1, Sntg1, Snx10, Snx31, Sorbs3, Sorcs1, Sost, Sowahb, Sox1, Sox10, Sox11, Sox14, Sox18, Sox2, Sox3, Sox30, Sox6,
Sox8, Sp6, Sp7, Sp8, Spata18, Spats1, Spats2l, Spdya, Spire2, Spock1, Spock2, Spry4, Sptbn2, Sptbn4, Srd5a2, Srgap1, St3gal5, St6gal1, St6gal2, St6galnac3, St6galnac5, St8sia2, St8sia5, Stac, Stbd1,
Stc2, Stk26, Stk33, Stmn2, Stmn4, Stox1, Stum, Stx1b, Stxbp5l, Sult4a1, Susd4, Susd5, Sv2a, Sv2c, Svep1, Svop, Sybu, Syn1, Syn2, Sync, Syndig1, Syndig1l, Syne1, Syngr3, Synpo,
Sypl2, Syt12, Syt13, Syt14, Syt15, Syt16, Syt2, Syt3, Syt6, Syt7, Syt9, T, Tac1, Tacc1, Tacstd2, Tafa2, Tafa3, Tafa4, Tal1, Tamalin, Tbc1d16, Tbx18, Tbx2, Tbx20, Tbx21,
Tbx4, Tcerg1l, Tcf20, Tcf21, Tcf7l1, Tcfl5, Tchhl1, Tdrd5, Tdrd6, Tdrp, Tead2, Tekt2, Tenm4, Tent5b, Tescl, Tfap2a, Tfap2b, Tfap2c, Tgfb2, Tgm1, Thbs1, Thbs4, Thpo, Thsd7a, Thy1,
Tlcd5, Tle2, Tlr2, Tlx1, Tlx2, Tlx3, Tm6sf1, Tmeff2, Tmem108, Tmem121, Tmem130, Tmem132b, Tmem132c, Tmem132e, Tmem145, Tmem151a, Tmem151b, Tmem178, Tmem200b, Tmem200c, Tmem221, Tmem229a, Tmem229b, Tmem255b, TMEM28,
Tmem54, Tmem59l, Tmem63c, Tmem91, Tmod1, Tmod2, Tnfaip2, Tnfaip6, Tnfrsf13c, Tnfrsf19, Tnfrsf25, Tnfrsf8, Tnfsf12, Tnnt1, Tnxb, Top6bl, Tpm1, Trabd2b, Trerf1, Trh, Trhde, Tril, Trim47, Trim58, Trim9,
Trpc1, Trpm2, Trps1, Trpv4, Tsc22d1, Tshz3, Tspan11, Tspan2, Tspan2os, Tspoap1, Ttbk1, Ttc28, Ttc39a, Ttc8, Ttc9, Ttll8, Ttll9, Ttyh1, Tub, Tuba8, Tubb2b, Tubb4a, Tubb6, Tunar, Twist2,
Tyro3, Ube2q2, Ube2ql1, Ucn, Ucp1, Ugt8a, Unc5a, Unc5c, Unc5d, Unc79, Uncx, Ush1g, Usp35, Usp44, Vangl2, Vash1, Vash2, Vat1l, Vax1, Vax2, Vax2os, Vcan, Vgf, Vgll2, Vim,
Vipr2, Vldlr, Vrtn, Vsnl1, Vstm2a, Vstm2l, Vsx1, Vtn, Vwa2, Wasf1, Wdr86, Wee2, Wnt1, Wnt10a, Wnt11, Wnt2, Wnt2b, Wnt3, Wnt3a, Wnt4, Wnt5a, Wnt5b, Wnt6, Wnt7a, Wnt7b,
Wnt9a, Wnt9b, Wscd1, Wt1, Wtip, Wwtr1, Xkr4, Ybx2, Ypel4, Zar1, Zbtb16, Zbtb47, Zbtb7c, Zbtb8b, Zc3h12c, Zcchc24, Zdbf2, Zeb1, Zeb1os1, Zeb2os, Zfhx3, Zfhx4, Zfp105, Zfp365, Zfp385b,
Zfp385c, Zfp423, Zfp516, Zfp521, Zfp580, Zfp618, Zfp641, Zfp697, Zfp804a, Zfp819, Zfp872, Zfyve28, Zic1, Zic2, Zic3, Zic4, Zkscan2, Znrf4, Zp3r, Zswim5, Zyg11a
